# PHB2 (prohibitin 2)

Organism: Homo sapiens
Source: TFLink, small-scale evidence

Targets (2):
- BTG2 (BTG anti-proliferation factor 2): inferred by curator [TRRUST]; PMID 29087512, 19117054
- ARNT (aryl hydrocarbon receptor nuclear translocator): inferred by curator [TRRUST]; PMID 29087512, 21256954
